Set: KU1919
Species: Homo sapiens
Database: Harmonizome dataset DepMap CRISPR Gene Dependency
Description: Bladder Urothelial Carcinoma cell line (Cancer Dependency Map)
Link: https://depmap.org/portal/cell_line/ACH-000486
Set type: cell line
Association: gene-cell line associations by sensitivity of cell line to gene knockdown
Measurement: relative cell proliferation

Genes (315):
PHF13, DUSP5, SMARCAD1, ITIH4, BBS1, USP38, DALRD3, TMEM106C, PHF7, E2F4, TMA7, C11orf24, LTB4R2, ZBTB24, ING2, LRFN4, SLC2A4RG, AIMP1, ZNF280B, TESMIN, COQ10A, ANXA8, CCDC71, GSTP1, KMT2C,
BLZF1, CTSF, ATF1, RARG, PFKFB4, RXRA, RPGRIP1, DYDC1, IQGAP3, OR10G3, GLT8D1, RTN3, COL7A1, STRN3, TMEM89, CHAD, IHO1, FBXL17, AKR7A3, THBD, SYPL2, CNIH2, YWHAH, RARA, KDM3A,
GRHL2, NRAS, TBX6, DAZAP2, MTX2, DYRK1A, CGGBP1, MAG, TMEM223, TSLIG3C, IGHMBP2, GATD3, RNF17, GNAT1, HLA-DMA, GNAT2, HAX1, SHBG, BAD, ZNF599, MTCH2, POLD4, CFAP276, GTF3C6, ETV2,
CERK, MYBPHL, PACS1, MAZ, TMEM115, PLA2G12A, ATAD2, GPD1, CNNM3, WDR87, CORO1B, HMGXB3, TP63, WNT10B, ALKBH6, MAPK3, CELSR3, DRC2, FBXL19, BNC1, DPF1, ZDHHC20, TRIM45, SGCA, NEMF,
GAS2, TMEM134, RASL10B, C2orf80, LYPD4, LAMB2, WDR6, MTRF1, PGLS, WDR88, COX4I2, NKX2-4, TOP6BL, KMT2B, CATSPERD, DAPK3, PSME1, KRTDAP, PPME1, PHF23, MORC2, CCNT1, H2BC14, MEX3D, ELAVL2,
ZFP1, KHNYN, CNOT11, BAZ1B, HOXA6, MUSTN1, NPHP4, GMCL1, MYLIP, PRKAR2A, RBBP9, PPP1R3E, DNAH1, USP1, RPS27L, BCDIN3D, ARIH2, TFPT, RNASE1, EEIG2, NFYA, NCOA6, APLP1, ATF7, RNF126,
TTC39A, PAN2, BRMS1, CTTN, S100Z, MBD5, EID2, TRABD2B, CCNB1IP1, ABHD11, TCTA, CRYBA1, ALKBH8, AGTRAP, LAT, OPA3, SLC51B, UBA7, POR, TSSK4, SUN2, MFNG, KLHDC8B, MECOM, PPP2R2A,
MORF4L1, RBL1, TMEM184A, TBX10, NUDCD1, RNASEH2C, HOXC5, AXIN1, EPHA1, ADRM1, PLPP2, GSDMD, ALKBH7, CACNB3, ADNP, PTPRG, TXNDC17, EGLN1, PPP3R1, MPHOSPH8, CISH, UNC119, EXOC6B, NAF1, CCL28,
PITRM1, EPCAM, HSPA13, HOXC6, FXR1, BRAP, KIAA1328, ARL2BP, DVL2, RDH5, HSPA14, SERF2, KRTAP5-9, PPP6R3, TIMM17A, HOXC10, FMO1, YME1L1, ZBTB39, OR4K13, AQP2, MYL4, CHODL, KDM4A, PPM1J,
KAT7, PTDSS1, TMEM50B, SMAGP, P4HTM, ATXN7L3, COMT, MARK2, GALNT6, SRRM2, ZNF223, PEAR1, RCE1, RND1, VCPIP1, KLC3, SERPINA4, DIRAS3, DEPDC1, SLAIN2, IFI35, SAP130, SLC4A5, ARFGAP2, CABP4,
NCOA3, ST3GAL6, B3GNT1, OR5AU1, LIN7C, MYLK2, ARMC6, SPATA13, RCSD1, CARNS1, MSL1, GOT2, SLC22A15, OVGP1, TIMM8A, TLCD1, MTPN, C3orf38, IL38, LSM14A, DDN, HPN, NCCRP1, RANBP3, ABHD15,
MEN1, LIG1, BPNT1, UBE2F, RPE65, SHOC2, POU6F1, PPP1R12B, CST6, SENP1, AP3M1, NSUN5, SLC22A25, CHMP4A, PSRC1, SGO2, OLA1, RNF41, ARPC5, CFAP119, PYCARD, GET4, C1QTNF9, DRAM2, TCF7L1,
PGBDF, PRRT2, CLEC4D, TMCO5A, RBIS, NFATC2IP, HOMEZ, PC, DPH2, ZNF408, ARID2, CHCHD5, HOXD4, SLC6A17, NAA80
